Relations of Homo sapiens RPS29 in curated interaction databases, through Pathway Commons

RPS29 interacts with ABCE1 (BioGRID) [PMID 25659154]; ADH6 (IntAct/BioGRID) [PMID 21988832]; AGR2 (BioGRID) [PMID 30575818]; ANLN (BioGRID) [PMID 31586073]; ARF6 (IntAct) [PMID 17353931]; ARHGAP22 (BioGRID) [PMID 32203420]; ARHGAP36 (BioGRID) [PMID 32203420]; ARHGAP4 (BioGRID) [PMID 32203420]; ARHGEF1 (BioGRID) [PMID 32203420]; ARHGEF4 (BioGRID) [PMID 32203420]; ARPC1B (BioGRID) [PMID 36380368]; ATG12 (IntAct) [PMID 17353931]; AURKB (BioGRID) [PMID 31586073]; BAG3 (BioGRID) [PMID 35066290]; BAP1 (BioGRID) [PMID 35446349]; BCAR3 (IntAct) [PMID 17353931]; BMI1 (IntAct) [PMID 34316702]; C9orf72 (IntAct) [PMID 29950492]; CAPZB (BioGRID) [PMID 35271311]; CBL (BioGRID) [PMID 36470425]; CFLAR (IntAct) [PMID 17353931]; CFTR (IntAct) [PMID 29924966, 31324722]; CHMP4B (BioGRID) [PMID 31586073]; CIAO1 (IntAct/BioGRID) [PMID 24981860]; CIT (BioGRID) [PMID 31586073].
RPS29 interacts with CTBP1 (IntAct) [PMID 31041561]; CTBP2 (IntAct/BioGRID) [PMID 21988832]; CTCF (BioGRID) [PMID 35271311]; CYLD (BioGRID) [PMID 27591049]; DCAF13 (BioGRID) [PMID 29499938]; DDRGK1 (BioGRID) [PMID 32807901]; DDX56 (IntAct/BioGRID) [PMID 17353931]; DNAJC19 (BioGRID) [PMID 33957083]; DNAJC25 (BioGRID) [PMID 33957083]; DOT1L (BioGRID) [PMID 35850772]; DYNLT3 (BioGRID) [PMID 22863883]; ECT2 (BioGRID) [PMID 31586073]; EEA1 (IntAct/BioGRID) [PMID 29568061]; EIF1B (IntAct/BioGRID) [PMID 17353931]; EIF2A (BioGRID) [PMID 22863883]; EIF2S3 (BioGRID) [PMID 35271311]; EIF3E (IntAct/BioGRID) [PMID 26496610]; EIF4A2 (IntAct/BioGRID) [PMID 17353931]; EPHA4 (IntAct/BioGRID) [PMID 35384245]; EPHB2 (IntAct/BioGRID) [PMID 35384245]; ERCC6 (BioGRID) [PMID 31722399]; ESR1 (IntAct/BioGRID) [PMID 31527615]; ESR2 (BioGRID) [PMID 29509190]; EXOSC4 (IntAct/BioGRID) [PMID 26496610]; EXT2 (IntAct/BioGRID) [PMID 17353931].
RPS29 interacts with FAU (IntAct/BioGRID) [PMID 22863883, 25901680, 29143818]; FOLR1 (BioGRID) [PMID 34185411]; FZR1 (BioGRID) [PMID 33306668]; GLIPR1 (BioGRID) [PMID 23333597]; H2BC5 (BioGRID) [PMID 24981860]; HDAC6 (BioGRID) [PMID 35676659]; HEXIM1 (BioGRID) [PMID 29845934]; HEY1 (BioGRID) [PMID 27129302]; HMGB1 (IntAct/BioGRID) [PMID 29721183]; HNRNPU (IntAct/BioGRID) [PMID 22863883, 26344197, 26496610]; HOXA5 (BioGRID) [PMID 24981860]; HSPBAP1 (IntAct/BioGRID) [PMID 24981860]; IGF2BP3 (BioGRID) [PMID 35031058]; ITFG1 (BioGRID) [PMID 25437307]; JUN (IntAct) [PMID 25609649]; KIF14 (BioGRID) [PMID 31586073]; KIF20A (BioGRID) [PMID 31586073]; KIF23 (BioGRID) [PMID 31586073]; KLF4 (IntAct/BioGRID) [PMID 35140242]; KLF8 (IntAct/BioGRID) [PMID 35140242]; KRAS (IntAct/BioGRID) [PMID 26496610]; L3MBTL1 (IntAct/BioGRID) [PMID 24981860]; LARP1 (BioGRID) [PMID 22863883]; LARP7 (BioGRID) [PMID 29845934]; LIN28A (IntAct) [PMID 34816099].
RPS29 interacts with LMNB1 (BioGRID) [PMID 35271311]; LMTK2 (IntAct/BioGRID) [PMID 35384245]; LRRK2 (IntAct) [PMID 31046837]; MAPRE1 (BioGRID) [PMID 35271311]; MAPT (IntAct) [PMID 35063084]; MAX (BIND) [PMID 12808131]; MCF2L2 (BioGRID) [PMID 32203420]; MCM2 (BioGRID) [PMID 25963833]; MEN1 (BioGRID) [PMID 35850772]; MEPCE (BioGRID) [PMID 29845934]; MKI67 (IntAct/BioGRID) [PMID 26949251]; MPG (IntAct) [PMID 17353931]; MYC (BIND/BioGRID) [PMID 12808131, 35013218, 36424410]; MYCN (BioGRID) [PMID 35013218]; NFX1 (BioGRID) [PMID 31059266]; NPM1 (IntAct/BioGRID) [PMID 26496610]; NTRK3 (IntAct/BioGRID) [PMID 35384245]; PARP1 (BioGRID) [PMID 35013556]; PLEKHA4 (BioGRID) [PMID 31091453]; PLEKHG3 (IntAct/BioGRID) [PMID 32203420]; PLEKHG4 (BioGRID) [PMID 32203420]; PPP1CC (BioGRID) [PMID 30344098]; PRC1 (BioGRID) [PMID 31586073]; PRKN (BioGRID) [PMID 35256949]; PRMT1 (BioGRID) [PMID 16879614].
RPS29 interacts with PRNP (BioGRID) [PMID 36543142]; PYHIN1 (BioGRID) [PMID 28077445]; PYM1 (BioGRID) [PMID 22863883]; RACK1 (IntAct) [PMID 25901680, 29143818]; RARA (BioGRID) [PMID 26496610]; RBM39 (BioGRID) [PMID 35271311]; RBM42 (BioGRID) [PMID 35271311]; RBM8A (BioGRID) [PMID 35271311]; RC3H1 (BioGRID) [PMID 30209976]; RECQL4 (BioGRID) [PMID 29229926]; REST (BioGRID) [PMID 27976729]; RNF31 (BioGRID) [PMID 27545878]; RPL10 (IntAct/BioGRID) [PMID 26496610]; RPL10A (IntAct) [PMID 25901680, 29143818]; RPL10L (IntAct) [PMID 25901680, 29143818]; RPL11 (IntAct) [PMID 25901680, 29143818]; RPL13 (IntAct) [PMID 25901680, 29143818]; RPL13A (IntAct) [PMID 25901680, 29143818]; RPL14 (IntAct) [PMID 25901680, 29143818]; RPL15 (IntAct) [PMID 25901680, 29143818]; RPL17 (IntAct) [PMID 25901680, 29143818]; RPL18 (IntAct) [PMID 25901680, 29143818]; RPL18A (IntAct) [PMID 25901680, 29143818]; RPL19 (IntAct/BioGRID) [PMID 25901680, 26344197, 29143818]; RPL21 (IntAct) [PMID 25901680, 29143818].
RPS29 interacts with RPL22 (IntAct) [PMID 25901680, 29143818]; RPL23 (IntAct) [PMID 25901680, 29143818]; RPL23A (IntAct) [PMID 25901680, 29143818]; RPL24 (IntAct) [PMID 25901680, 29143818]; RPL26 (IntAct/BioGRID) [PMID 25901680, 26344197, 29143818]; RPL26L1 (BioGRID) [PMID 26344197]; RPL27 (IntAct/BioGRID) [PMID 22939629, 25901680, 29143818]; RPL27A (IntAct) [PMID 25901680, 29143818]; RPL28 (IntAct/BioGRID) [PMID 22863883, 25901680, 29143818]; RPL29 (IntAct) [PMID 25901680, 29143818]; RPL3 (IntAct) [PMID 25901680, 29143818]; RPL30 (IntAct/BioGRID) [PMID 22939629, 25901680, 29143818]; RPL31 (IntAct) [PMID 25901680, 29143818]; RPL32 (IntAct) [PMID 25901680, 29143818]; RPL34 (IntAct) [PMID 25901680, 29143818]; RPL35 (IntAct) [PMID 25901680, 29143818]; RPL35A (IntAct) [PMID 25901680, 29143818]; RPL36 (IntAct) [PMID 25901680, 29143818]; RPL36A (IntAct) [PMID 25901680, 29143818]; RPL37 (IntAct) [PMID 25901680, 29143818]; RPL37A (IntAct) [PMID 25901680, 29143818]; RPL38 (IntAct) [PMID 25901680, 29143818]; RPL39 (IntAct) [PMID 25901680, 29143818]; RPL4 (IntAct) [PMID 25901680, 29143818]; RPL41 (IntAct) [PMID 25901680, 29143818].
RPS29 interacts with RPL5 (IntAct) [PMID 25901680, 29143818]; RPL6 (IntAct) [PMID 25901680, 29143818]; RPL7 (IntAct/BioGRID) [PMID 22939629, 25901680, 29143818]; RPL7A (IntAct) [PMID 25901680, 29143818]; RPL8 (IntAct/BioGRID) [PMID 25901680, 26344197, 29143818]; RPL9 (IntAct/BioGRID) [PMID 25901680, 26344197, 29143818]; RPL9P7 (IntAct/BioGRID) [PMID 25901680, 26344197, 29143818]; RPL9P8 (IntAct/BioGRID) [PMID 25901680, 26344197, 29143818]; RPS10 (IntAct/BioGRID) [PMID 22863883, 22939629, 25901680, 29143818]; RPS11 (IntAct/BioGRID) [PMID 20951136, 25901680, 29143818, 35271311]; RPS12 (IntAct/BioGRID) [PMID 20951136, 22863883, 29143818]; RPS13 (IntAct/BioGRID) [PMID 22863883, 25901680, 26344197, 29143818]; RPS14 (IntAct/BioGRID) [PMID 20951136, 22863883, 22939629, 25901680, 29143818]; RPS15 (IntAct/BioGRID) [PMID 22863883, 22939629, 25901680, 29143818]; RPS15A (IntAct/BioGRID) [PMID 22863883, 25901680, 29143818]; RPS16 (IntAct/BioGRID) [PMID 20951136, 22863883, 22939629, 25901680, 29143818]; RPS17 (IntAct/BioGRID) [PMID 20951136, 22863883, 22939629, 25901680, 29143818]; RPS18 (IntAct/BioGRID) [PMID 22863883, 25901680, 29143818]; RPS19 (IntAct/BioGRID) [PMID 20951136, 22863883, 25901680, 29143818]; RPS2 (IntAct/BioGRID) [PMID 22863883, 25901680, 26344197, 29143818]; RPS20 (IntAct/BioGRID) [PMID 20951136, 22863883, 25901680, 29143818]; RPS21 (IntAct/BioGRID) [PMID 20951136, 22939629, 25901680, 29143818]; RPS23 (IntAct/BioGRID) [PMID 22863883, 22939629, 25901680, 29143818]; RPS24 (IntAct/BioGRID) [PMID 22863883, 25901680, 29143818]; RPS25 (IntAct/BioGRID) [PMID 20951136, 22863883, 25901680, 29143818].
RPS29 interacts with RPS26 (IntAct/BioGRID) [PMID 20951136, 22863883, 25901680, 29143818]; RPS27 (IntAct) [PMID 25901680, 29143818]; RPS27A (IntAct) [PMID 25901680, 29143818]; RPS28 (IntAct/BioGRID) [PMID 20951136, 22863883, 25901680, 29143818]; RPS3 (IntAct/BioGRID) [PMID 22863883, 22939629, 25901680, 26344197, 29143818]; RPS3A (IntAct/BioGRID) [PMID 22863883, 25901680, 29143818]; RPS4X (IntAct/BioGRID) [PMID 22863883, 25901680, 29143818]; RPS5 (IntAct/BioGRID) [PMID 22863883, 25901680, 29143818]; RPS6 (IntAct/BioGRID) [PMID 22863883, 25901680, 29143818]; RPS7 (IntAct/BioGRID) [PMID 22863883, 25901680, 29143818]; RPS8 (IntAct/BioGRID) [PMID 22863883, 22939629, 25901680, 29143818]; RPS9 (IntAct/BioGRID) [PMID 22863883, 22939629, 25901680, 26344197, 29143818]; RPSA (IntAct/BioGRID) [PMID 22939629, 25901680, 29143818]; SAMD4A (IntAct/BioGRID) [PMID 30833792]; SDE2 (BioGRID) [PMID 24981860]; SERBP1 (BioGRID) [PMID 22863883]; SH3BP1 (BioGRID) [PMID 32203420]; SMARCD1 (BioGRID) [PMID 21988832]; SMYD2 (IntAct/BioGRID) [PMID 24981860]; SNRNP70 (BioGRID) [PMID 29802200]; SPOP (BioGRID) [PMID 32905556]; SRP19 (BioGRID) [PMID 35271311]; SRP68 (BioGRID) [PMID 35271311]; STYXL1 (IntAct/BioGRID) [PMID 17353931]; SYVN1 (BioGRID) [PMID 31056421].
RPS29 interacts with TAF1 (BIND) [PMID 12808131]; TMPRSS11B (BioGRID) [PMID 34709727]; TNF (BioGRID) [PMID 27545878]; TOP2A (BioGRID) [PMID 35271311]; TRIM25 (BioGRID) [PMID 29117863]; TRIM31 (BioGRID) [PMID 34650049]; TSR1 (BioGRID) [PMID 22863883]; UBA52 (IntAct) [PMID 25901680, 29143818]; UBE2O (BioGRID) [PMID 36273042]; UFL1 (BioGRID) [PMID 32807901]; UMPS (BioGRID) [PMID 21988832]; VRK1 (BioGRID) [PMID 28927264]; WEE2-AS1 (BioGRID) [PMID 36123327]; WWP2 (BioGRID) [PMID 31048545]; YBX1 (IntAct) [PMID 22118625]; ZBTB1 (BioGRID) [PMID 24657165]; ZC3H18 (BioGRID) [PMID 29298432]; ZNG1B (BioGRID) [PMID 24981860]; ZRANB1 (BioGRID) [PMID 35944360].
RPS29 is in a complex with ACTA2 (CORUM) [PMID 12777385]; ACTG2 (CORUM) [PMID 12777385]; BRIX1 (CORUM) [PMID 12777385]; DDX21 (CORUM) [PMID 12777385]; DHX9 (CORUM) [PMID 12777385]; EBNA1BP2 (CORUM) [PMID 12777385]; EEF1A1 (CORUM) [PMID 12777385]; EEF2 (CORUM) [PMID 12777385]; FAU (IntAct/CORUM) [PMID 14681386, 14681455, 15883184, 25901680, 30075139]; FBL (CORUM) [PMID 12777385]; GNL3 (CORUM) [PMID 12777385]; H1-10 (CORUM) [PMID 12777385]; H1-3 (CORUM) [PMID 12777385]; H2BC14 (CORUM) [PMID 12777385]; HNRNPA1 (CORUM) [PMID 12777385]; HNRNPM (CORUM) [PMID 12777385]; HNRNPU (CORUM) [PMID 12777385]; IGF2BP1 (CORUM) [PMID 12777385]; ILF2 (CORUM) [PMID 12777385]; ILF3 (CORUM) [PMID 12777385]; LUC7L2 (CORUM) [PMID 12777385]; LYAR (CORUM) [PMID 12777385]; MYBBP1A (CORUM) [PMID 12777385]; NAP1L1 (CORUM) [PMID 12777385]; NCL (CORUM) [PMID 12777385].
RPS29 is in a complex with NOLC1 (CORUM) [PMID 12777385]; NOP56 (CORUM) [PMID 12777385]; NOP58 (CORUM) [PMID 12777385]; NPM1 (CORUM) [PMID 12777385]; PWP1 (CORUM) [PMID 12777385]; RACK1 (IntAct) [PMID 14681455, 25901680, 30075139]; RBM28 (CORUM) [PMID 12777385]; RNA18S5 (IntAct) [PMID 14681455, 25901680, 30075139]; RPL10 (CORUM) [PMID 12777385, 14681386]; RPL10A (CORUM) [PMID 12777385, 14681386]; RPL11 (CORUM) [PMID 12777385, 14681386]; RPL12 (CORUM) [PMID 12777385, 14681386]; RPL13 (CORUM) [PMID 12777385, 14681386]; RPL13A (CORUM) [PMID 12777385, 14681386]; RPL14 (CORUM) [PMID 12777385, 14681386]; RPL15 (CORUM) [PMID 12777385, 14681386]; RPL17 (CORUM) [PMID 12777385, 14681386]; RPL18 (CORUM) [PMID 12777385, 14681386]; RPL18A (CORUM) [PMID 12777385, 14681386]; RPL19 (CORUM) [PMID 12777385, 14681386]; RPL21 (CORUM) [PMID 12777385, 14681386]; RPL22 (CORUM) [PMID 12777385, 14681386]; RPL23 (CORUM) [PMID 12777385, 14681386]; RPL23A (CORUM) [PMID 12777385, 14681386]; RPL24 (CORUM) [PMID 12777385, 14681386].
RPS29 is in a complex with RPL26 (CORUM) [PMID 12777385, 14681386]; RPL27 (CORUM) [PMID 12777385, 14681386]; RPL27A (CORUM) [PMID 12777385, 14681386]; RPL28 (CORUM) [PMID 12777385, 14681386]; RPL29 (CORUM) [PMID 12777385, 14681386]; RPL3 (CORUM) [PMID 12777385, 14681386]; RPL30 (CORUM) [PMID 12777385, 14681386]; RPL31 (CORUM) [PMID 12777385, 14681386]; RPL32 (CORUM) [PMID 12777385, 14681386]; RPL34 (CORUM) [PMID 14681386]; RPL35 (CORUM) [PMID 12777385, 14681386]; RPL35A (CORUM) [PMID 12777385, 14681386]; RPL36 (CORUM) [PMID 12777385, 14681386]; RPL36A (CORUM) [PMID 12777385, 14681386]; RPL37 (CORUM) [PMID 14681386]; RPL37A (CORUM) [PMID 12777385, 14681386]; RPL38 (CORUM) [PMID 14681386]; RPL39 (CORUM) [PMID 12777385, 14681386]; RPL4 (CORUM) [PMID 12777385, 14681386]; RPL41 (CORUM) [PMID 14681386]; RPL5 (CORUM) [PMID 12777385, 14681386]; RPL6 (CORUM) [PMID 12777385, 14681386]; RPL7 (CORUM) [PMID 12777385, 14681386]; RPL7A (CORUM) [PMID 12777385, 14681386]; RPL8 (CORUM) [PMID 12777385, 14681386].
RPS29 is in a complex with RPL9 (CORUM) [PMID 12777385, 14681386]; RPL9P7 (CORUM) [PMID 12777385, 14681386]; RPL9P8 (CORUM) [PMID 12777385, 14681386]; RPLP0 (CORUM) [PMID 12777385, 14681386]; RPLP1 (CORUM) [PMID 12777385, 14681386]; RPLP2 (CORUM) [PMID 12777385, 14681386]; RPS10 (IntAct/CORUM) [PMID 14681386, 14681455, 15883184, 25901680, 30075139]; RPS11 (IntAct/CORUM) [PMID 12777385, 14681386, 14681455, 15883184, 25901680, 30075139]; RPS12 (IntAct/CORUM) [PMID 12777385, 14681386, 14681455, 15883184, 25901680, 30075139]; RPS13 (IntAct/CORUM) [PMID 12777385, 14681386, 14681455, 15883184, 25901680, 30075139]; RPS14 (IntAct/CORUM) [PMID 12777385, 14681386, 14681455, 15883184, 25901680, 30075139]; RPS15 (IntAct/CORUM) [PMID 12777385, 14681386, 14681455, 15883184, 25901680, 30075139]; RPS15A (IntAct/CORUM) [PMID 12777385, 14681386, 14681455, 15883184, 25901680, 30075139]; RPS16 (IntAct/CORUM) [PMID 12777385, 14681386, 14681455, 15883184, 25901680, 30075139]; RPS17 (IntAct/CORUM) [PMID 12777385, 14681386, 14681455, 15883184, 25901680, 30075139]; RPS18 (IntAct/CORUM) [PMID 12777385, 14681386, 14681455, 15883184, 25901680, 30075139]; RPS19 (IntAct/CORUM) [PMID 14681386, 14681455, 15883184, 25901680, 30075139]; RPS2 (IntAct/CORUM) [PMID 12777385, 14681386, 14681455, 15883184, 25901680, 30075139]; RPS20 (IntAct/CORUM) [PMID 14681386, 14681455, 15883184, 25901680, 30075139]; RPS21 (IntAct/CORUM) [PMID 14681386, 14681455, 15883184, 25901680, 30075139]; RPS23 (IntAct/CORUM) [PMID 12777385, 14681386, 14681455, 15883184, 25901680, 30075139]; RPS24 (IntAct/CORUM) [PMID 12777385, 14681386, 14681455, 15883184, 25901680, 30075139]; RPS25 (IntAct/CORUM) [PMID 14681386, 14681455, 15883184, 25901680, 30075139]; RPS26 (IntAct/CORUM) [PMID 14681386, 14681455, 15883184, 25901680, 30075139]; RPS27 (CORUM) [PMID 14681386].
RPS29 is in a complex with RPS27A (IntAct/CORUM) [PMID 14681386, 14681455, 15883184, 25901680, 30075139]; RPS28 (IntAct/CORUM) [PMID 14681386, 14681455, 15883184, 25901680, 30075139]; RPS3 (IntAct/CORUM) [PMID 14681386, 14681455, 15883184, 25901680, 30075139]; RPS3A (IntAct/CORUM) [PMID 12777385, 14681386, 14681455, 15883184, 25901680, 30075139]; RPS4X (CORUM) [PMID 14681386, 15883184]; RPS4Y1 (CORUM) [PMID 14681386]; RPS5 (IntAct/CORUM) [PMID 14681386, 14681455, 15883184, 25901680, 30075139]; RPS6 (IntAct/CORUM) [PMID 12777385, 14681386, 14681455, 15883184, 25901680, 30075139]; RPS7 (IntAct/CORUM) [PMID 12777385, 14681386, 14681455, 15883184, 25901680, 30075139]; RPS8 (IntAct/CORUM) [PMID 12777385, 14681386, 14681455, 15883184, 25901680, 30075139]; RPS9 (IntAct/CORUM) [PMID 12777385, 14681386, 14681455, 15883184, 25901680, 30075139]; RPSA (IntAct/CORUM) [PMID 14681386, 14681455, 15883184, 25901680, 30075139]; RSL1D1 (CORUM) [PMID 12777385]; SCYL2 (CORUM) [PMID 12777385]; SLC25A5 (CORUM) [PMID 12777385]; SNU13 (CORUM) [PMID 12777385]; SRP14 (CORUM) [PMID 12777385]; SRPK1 (CORUM) [PMID 12777385]; TCOF1 (CORUM) [PMID 12777385]; TOP1 (CORUM) [PMID 12777385]; TUBA1A (CORUM) [PMID 12777385]; TUBB1 (CORUM) [PMID 12777385]; TUFM (CORUM) [PMID 12777385]; U2AF1 (CORUM) [PMID 12777385]; U2AF2 (CORUM) [PMID 12777385].
RPS29 is in a complex with UBA52 (CORUM) [PMID 14681386]; YBX1 (CORUM) [PMID 12777385].